# FOXD4L4 (forkhead box D4 like 4)

Organism: Homo sapiens
Source: ChEA3 tissue library, all tissues
Content: genes co-expressed with the factor in samples of this tissue

Co-expressed genes (300):
FZR1, MSLNL, DNASE1L2, RNF225, WFIKKN1, MAP3K12, ACP4, ZNF446, P2RY11, RECQL4, TIGD5, RABL6, OR6L2P, CIMAP1A, CTB-60B18.10, RTEL1-TNFRSF6B, CSNK1D, GGCX, FSCN2, PEX39, LENEP, TAS1R3, MCCD1, DMPK, GPR179,
ZNF276, SLFNL1, B3GALT4, SPSB2, ZNF79, TMEM120B, E4F1, EME2, TMEM184A, MFSD12, LRRC24, DNAAF8, RCE1, AC004980.7, JMJD8, KRT8P29, NTN3, AJM1, TRIM41, BEST1, RAB11FIP3, ZNF324, KAZALD1, ST3GAL2, BRICD5,
RXFP4, CTU2, COX20, MSH4, FREY1, CIMAP1B, HSD17B1P1, MC1R, CGB7, RAB26, IFFO1, ANTKMT, TMC5, ARHGDIA, GGA3, FOXD4L3, GSTT1, RNF224, RP11-551L14.7, MRNIP, CICP16, PAQR4, FOXD4L1, CFAP410, PTGER1,
HAGHL, HEXIM1, MCRIP2, P2RX2, RP11-69H7.2, SLC35B2, PRSS53, SLC34A3, PRR25, CTD-2521M24.13, KRT87P, AC006014.8, SLC33A2, ZNF646, MPI, SLC9A5, CA15P1, RP5-935K16.2, GLIS2, TMPRSS9, IL17C, QRFP, FBXL9P, GLI4, SLC27A1,
CBFA2T2, ACTL11P, ZNF814, TEX2, MZF1, DNAH17, METRN, ARFGAP2, ZNF629, MLST8, ZSWIM4, FDPSP8, C8orf82, FRMD7, LZTR1, LRFN4, NQO2, CSPG4P11, SURF6, TLCD1, SPHK2, TEDC2, KBTBD4, NKPD1, CCDC24,
C11orf91, CDT1, DRC9, ZNF831, ZNHIT2, EMG1, UFSP1, MST1, RP11-152F13.13, MROH2A, DUS1L, MED16, AMH, CIAO3, HCFC1R1, RP4-816N1.8, CHRND, RP11-22B23.2, GIPC3, CHRNG, FAM131A, CCDC57, PLEKHG6, KLB, CACTIN,
MAPK15, ZBTB12, RPL15P4, RRP7A, PTOV1, GMPPB, IL9RP3, TBL3, NDUFB10, AVPR2, AC005488.11, SLC25A10, SENP3-EIF4A1, RP11-216N14.5, C20orf204, PHOX2A, MAMDC4, ENPP7, CARD14, SPATA2L, DOHH, OCEL1, ASB6, SMPD3, PPP1R26P1,
RP11-155G14.1, POMZP3, HSD17B1, RSPH6A, SFXN2, CHRNB2, RP11-65B7.2, SLC68A1, DBP, ACBD4, PANO1, TSSK5P, RHOF, SLC10A5, AC068279.3, TGIF2P1, CSPG4P10, ITGB1BP2, WASH6P, CTD-2318O12.1, SLC50A1, C20orf144, SLC46A1, PGP, ENOSF1,
ARMC7, PLCH2, CSRNP2, ZNF213, SIGLEC11, TRIM52, AC145212.2, VSTM5, VWA5B2, SPIRE2, ZNF740, KCNK7, SACK1E, KRABD2, TLCD3A, MCMDC2, SYF2P2, BCRP2, NAXE, TSPAN31, RHOBTB2, DVL2, SH3PXD2A, MMACHC, RAB40C,
PPP1R35, GUCY2EP, WDR24, FKBP6, CCDC78, AP000721.4, LCAT, IL3RA, PDF, MTX1LP, FGF22, LRWD1, RP11-488L18.3, SPATC1, ZNF687, GBX1, ZDHHC11, DDX11L1, NSUN5P1, CTD-2550O8.5, GRIN3B, SAMD11, ESPNL, FBXO41, MROH1,
TAF6L, DGCR8, NANOS1, ADM5, SARM1, FOXM1, POLR3H, B3GNT4, RMND5B, SLC16A11, WNK4, IGHVII-30-43, SEC14L2, SERHL2, ZNF8-ERVK3-1, DBNL, SNX32, ZBTB45, NDUFB9P1, CABLES2, HYPK, ARHGAP39, KCTD13, COX18, RNF40,
LRMDA, SLC25A35, HCRTR1, INPP5E, DDX11L5, NUTM2A, ARFRP1, FLAD1, NFE2L3, WDR97, VPS9D1, SGSH, LRRC14, SCAND2P, EIF1P4, SLC38A10, ECI1, NEIL1, SNF8, SLC25A22, SIGLEC16, NUTM2G, TONSL, CPSF4L, IQCC
